Organism: Homo sapiens
Source: Harmonizome dataset HMDB Metabolites of Enzymes
Set type: metabolite
Association: protein-metabolite associations by manual literature curation
Measurement: association by literature curation

Genes (34):
- APOA1 (apolipoprotein A1)
- APOA4 (apolipoprotein A4)
- APOA5 (apolipoprotein A5)
- APOB (apolipoprotein B)
- APOC3 (apolipoprotein C3)
- APOE (apolipoprotein E)
- CD36 (CD36 molecule (CD36 blood group))
- CEL (carboxyl ester lipase)
- CES1 (carboxylesterase 1)
- CETP (cholesteryl ester transfer protein)
- CPT1A (carnitine palmitoyltransferase 1A)
- CPT1B (carnitine palmitoyltransferase 1B)
- CPT2 (carnitine palmitoyltransferase 2)
- DGAT1 (diacylglycerol O-acyltransferase 1)
- DGAT2 (diacylglycerol O-acyltransferase 2)
- LIPA (lipase A, lysosomal acid type)
- LIPC (lipase C, hepatic type)
- LIPE (lipase E, hormone sensitive type)
- LIPF (lipase F, gastric type)
- LIPG (lipase G, endothelial type)
- LPL (lipoprotein lipase)
- MGLL (monoglyceride lipase)
- MOGAT1 (monoacylglycerol O-acyltransferase 1)
- MOGAT2 (monoacylglycerol O-acyltransferase 2)
- MOGAT3 (monoacylglycerol O-acyltransferase 3)
- MTTP (microsomal triglyceride transfer protein)
- P4HB (prolyl 4-hydroxylase subunit beta)
- PLB1 (phospholipase B1)
- PNLIP (pancreatic lipase)
- PNLIPRP1 (pancreatic lipase related protein 1)
- PNLIPRP2 (pancreatic lipase related protein 2 (gene/pseudogene))
- PNPLA3 (patatin like domain 3, 1-acylglycerol-3-phosphate O-acyltransferase)
- PNPLA4 (patatin like domain 4, phospholipase and triacylglycerol lipase)
- SLC27A1 (solute carrier family 27 member 1)

Gene list: TG(16:0/22:1(13Z)/18:3(9Z,12Z,15Z))
Link: http://www.hmdb.ca/metabolites/HMDB44214
